Behavioral tic
Homo sapiens, DisGeNET, all sources

UMLS: C0278076
Class: Mental or Behavioral Dysfunction

Score 0.3 or more (1):
- SNAP25 (synaptosome associated protein 25)

Score 0.1 to 0.3 (8):
- BCR (BCR activator of RhoGEF and GTPase)
- CRKL (CRK like proto-oncogene, adaptor protein)
- MAPK1 (mitogen-activated protein kinase 1)
- PUF60 (poly(U) binding splicing factor 60)
- VPS13A (vacuolar protein sorting 13 homolog A)
- GATAD2B (GATA zinc finger domain containing 2B)
- ZSWIM6 (zinc finger SWIM-type containing 6)
- ARID2 (AT-rich interaction domain 2)

Score below 0.1, mostly text-mined (22):
BRCA1 CD44 PROM1 CD24 ALDH1A1 ATP7B ECT2 EZH2 F10 KCNE1 NFATC2 NOS2 PPARG PRKCI MAP2K7 SIX1 STAT3 VIM BECN1 SQSTM1 HCN4 GNA13
